Organism: Arabidopsis thaliana
Source: Gene Ontology annotations
Aspect: biological process
Evidence codes: IMP mutant phenotype

Genes annotated directly (2):
- UBP12 (ubiquitin-specific protease 12): involved in, IMP PMID:29339500
- UBP13 (ubiquitin-specific protease 13): involved in, IMP PMID:29339500

Further genes annotated to more specific terms (76):
- UBP23 (ubiquitin-specific protease 23)
- UBP15 (ubiquitin-specific protease 15)
- UBP20 (ubiquitin-specific protease 20)
- UBP1 (ubiquitin-specific protease 1)
- AT2G27630 (Ubiquitin carboxyl-terminal hydrolase-related protein)
- UBP3 (ubiquitin-specific protease 3)
- AT3G12850 (COP9 signalosome complex-related / CSN complex-like protein)
- OTS2 (Cysteine proteinases superfamily protein)
- UBP19 (ubiquitin-specific protease 19)
- UBP7 (ubiquitin carboxyl-terminal hydrolase)
- AT3G47910 (Ubiquitin carboxyl-terminal hydrolase-related protein)
- FUS12 (proteasome family protein)
- AT1G65165 (inactive ubiquitin carboxyl-terminal hydrolase-like protein)
- UBP22 (ubiquitin-specific protease 22)
- AT1G65110 (Ubiquitin carboxyl-terminal hydrolase-related protein)
- UBP14 (ubiquitin-specific protease 14)
- UBP11 (ubiquitin-specific protease 11)
- UBP17 (ubiquitin-specific protease 17)
- AMSH1 (associated molecule with the SH3 domain of STAM 1)
- AT5G45570 (Ulp1 protease family protein)
- AT3G54130 (Josephin family protein)
- JOSL (JOSEPHIN-like protein)
- AT1G28120 (ubiquitin thioesterase otubain-like protein)
- AT5G61950 (Ubiquitin carboxyl-terminal hydrolase-related protein)
- ESD4 (Cysteine proteinases superfamily protein)
- UBP9 (ubiquitin-specific protease 9)
- COP8 (Proteasome component (PCI) domain protein)
- AT2G27650 (Ubiquitin carboxyl-terminal hydrolase-related protein)
- AT1G52430 (Ubiquitin carboxyl-terminal hydrolase-related protein)
- UBP10 (ubiquitin-specific protease 10)
- UBP18 (ubiquitin-specific protease 18)
- CSN6B (COP9 signalosome subunit 6B)
- UBP6 (ubiquitin-specific protease 6)
- AT1G65170 (Ubiquitin carboxyl-terminal hydrolase family protein)
- AT4G33620 (Cysteine proteinases superfamily protein)
- UBP5 (ubiquitin-specific protease 5)
- AT1G43690 (ubiquitin interaction motif-containing protein)
- UCH2 (Peptidase C12, ubiquitin carboxyl-terminal hydrolase 1)
- UBP2 (ubiquitin-specific protease 2)
- AT5G61940 (Ubiquitin carboxyl-terminal hydrolase-related protein)
- ULP1D (UB-like protease 1D)
- COP13 (Proteasome component (PCI) domain protein)
- AT3G47890 (Ubiquitin carboxyl-terminal hydrolase-related protein)
- FUS5 (Proteasome component (PCI) domain protein)
- AT4G22350 (Ubiquitin C-terminal hydrolases superfamily protein)
- CSN5A (COP9 signalosome 5A)
- UCH1 (Peptidase C12, ubiquitin carboxyl-terminal hydrolase 1)
- UBP16 (ubiquitin-specific protease 16)
- UBP24 (ubiquitin-specific protease 24)
- BRCC36A (Mov34/MPN/PAD-1 family protein)
- COP9 (COP9 signalosome, subunit CSN8)
- UBP4 (ubiquitin-specific protease 4)
- AT1G52450 (Ubiquitin carboxyl-terminal hydrolase-related protein)
- AMSH2 (associated molecule with the SH3 domain of STAM 2)
- AT1G65200 (Ubiquitin carboxyl-terminal hydrolase-related protein)
- FUS6 (COP9 signalosome complex subunit 1)
- UBP21 (ubiquitin-specific protease 21)
- AT4G08430 (Ulp1 protease family protein)
- AT3G48480 (Cysteine proteinases superfamily protein)
- UBP26 (ubiquitin-specific protease 26)
- AT1G09730 (Cysteine proteinases superfamily protein)
- UBP27 (ubiquitin-specific protease 27)
- UBP25 (ubiquitin-specific protease 25)
- AMSH3 (associated molecule with the SH3 domain of STAM 3)
- UBP8 (ubiquitin-specific protease 8)
- AT5G51530 (Ubiquitin carboxyl-terminal hydrolase-related protein)
- AT4G22285 (Ubiquitin C-terminal hydrolases superfamily protein)
- AT4G22410 (U4/U6.U5 tri-snRNP-associated-like protein)
- AT1G65120 (Ubiquitin carboxyl-terminal hydrolase-related protein)
- AT1G65130 (Ubiquitin carboxyl-terminal hydrolase-related protein)
- ULP1B (UB-like protease 1B)
- ULP1A (UB-like protease 1A)
- AT5G60190 (Cysteine proteinases superfamily protein)
- BRCC36B (Mov34/MPN/PAD-1 family protein)
- AT1G65140 (Ubiquitin carboxyl-terminal hydrolase family protein)
- CSN6A (COP9 signalosome subunit 6A)

GO term: protein modification by small protein removal
A protein modification process in which one or more covalently attached groups of a small protein, such as ubiquitin or a ubiquitin-like protein, are removed from a target protein.
Identifier: GO:0070646
Parent terms: is a protein modification by small protein conjugation or removal
Child terms with annotated genes: protein deneddylation (11); protein deubiquitination (57); protein desumoylation (10)
